Organism: Homo sapiens
Source: Gene Ontology annotations
Aspect: biological process
Evidence codes: IBA biological aspect of ancestor; IDA direct assay; IEA electronic annotation; IMP mutant phenotype; ISS sequence or structural similarity

Genes annotated directly (21):
- BBS4 (Bardet-Biedl syndrome 4): involved in, IMP PMID:15107855
- DISC1 (DISC1 scaffold protein): involved in, IEA
- CCDC14 (coiled-coil domain containing 14): involved in, IMP PMID:26297806; IBA
- STK3 (serine/threonine kinase 3): involved in, IDA PMID:21076410
- DCTN2 (dynactin subunit 2): acts upstream of or within, IMP (occurs in kidney cell; has input CCDC13) PMID:24816561
- CEP192 (centrosomal protein 192): involved in, IMP (has input TUBG1; happens during mitotic cell cycle; has input AURKA; happens during mitotic cell cycle; has input KATNA1) PMID:17980596; IEA; IBA
- CEP250 (centrosomal protein 250): involved in, IMP PMID:30404835
- CEP350 (centrosomal protein 350): involved in, IDA (has input CEP78) PMID:36756949
- KIAA0753 (KIAA0753): involved in, IMP PMID:26297806; IBA
- PCM1 (pericentriolar material 1): acts upstream of or within, IMP (occurs in kidney cell; has input CCDC13) PMID:24816561 | involved in, IEA; ISS; IBA
- PIBF1 (progesterone immunomodulatory binding factor 1): involved in, IMP PMID:23110211
- SPAG5 (sperm associated antigen 5): involved in, IMP PMID:26297806
- C2CD3 (C2 domain containing 3 centriole elongation regulator): involved in, IDA PMID:24997988; IBA; IEA
- CEP83 (centrosomal protein 83): acts upstream of or within, IMP PMID:23348840; IMP PMID:23530209
- CEP131 (centrosomal protein 131): involved in, IMP PMID:26297806
- CSNK1D (casein kinase 1 delta): acts upstream of or within, IMP (part of retinal pigment epithelial cell; has input CEP290) PMID:24648492; IMP (part of retinal pigment epithelial cell; has input RAB11A) PMID:24648492; IMP (part of retinal pigment epithelial cell; has input PCM1) PMID:24648492; IMP (part of retinal pigment epithelial cell; has input AKAP9) PMID:24648492
- CEP78 (centrosomal protein 78): involved in, IDA (has input DCAF1) PMID:28242748
- HOOK3 (hook microtubule tethering protein 3): involved in, ISS; IEA
- SNX10 (sorting nexin 10): involved in, IMP PMID:21844891
- TRIM69 (tripartite motif containing 69): involved in, IDA PMID:37739411
- STIL (STIL centriolar assembly protein): acts upstream of or within, IMP PMID:22349705 | involved in, IBA

Further genes annotated to more specific terms (3):
NUDCD3 GOLGB1 LRRC45

GO term: protein localization to centrosome
A process in which a protein is transported to, or maintained at, the centrosome.
Identifier: GO:0071539
Synonyms: protein localisation to centrosome
Parent terms: is a protein localization to microtubule organizing center
Child terms with annotated genes: protein localization to centriolar satellite (1); protein localization to pericentriolar material (2)
